# regulation of mitochondrial outer membrane permeabilization involved in apoptotic signaling pathway

Organism: Homo sapiens
Source: Harmonizome dataset GO Biological Process Annotations
Set type: biological process
Association: gene-biological process associations from curated gene annotations
Measurement: association by literature curation

Any process that modulates the frequency, rate or extent of mitochondrial outer membrane permeabilization involved in apoptotic signaling pathway. (Gene Ontology, GO_1901028)

Genes (38):
- YWHAE (tyrosine 3-monooxygenase/tryptophan 5-monooxygenase activation protein epsilon)
- BMF (Bcl2 modifying factor)
- GSK3B (glycogen synthase kinase 3 beta)
- YWHAG (tyrosine 3-monooxygenase/tryptophan 5-monooxygenase activation protein gamma)
- DYNLL2 (dynein light chain LC8-type 2)
- YWHAB (tyrosine 3-monooxygenase/tryptophan 5-monooxygenase activation protein beta)
- TMEM102 (transmembrane protein 102)
- NMT1 (N-myristoyltransferase 1)
- TFDP1 (transcription factor Dp-1)
- IER3 (immediate early response 3)
- TP53 (tumor protein p53)
- ACAA2 (acetyl-CoA acyltransferase 2)
- MPV17L (MPV17 mitochondrial inner membrane protein like)
- MUL1 (mitochondrial E3 ubiquitin protein ligase 1)
- SLC25A5 (solute carrier family 25 member 5)
- SFN (stratifin)
- PPP3R1 (protein phosphatase 3 regulatory subunit B, alpha)
- DYNLL1 (dynein light chain LC8-type 1)
- YWHAH (tyrosine 3-monooxygenase/tryptophan 5-monooxygenase activation protein eta)
- BAX (BCL2 associated X, apoptosis regulator)
- CASP8 (caspase 8)
- E2F1 (E2F transcription factor 1)
- BCL2 (BCL2 apoptosis regulator)
- SLC35F6 (solute carrier family 35 member F6)
- AKT1 (AKT serine/threonine kinase 1)
- YWHAQ (tyrosine 3-monooxygenase/tryptophan 5-monooxygenase activation protein theta)
- BAD (BCL2 associated agonist of cell death)
- GSK3A (glycogen synthase kinase 3 alpha)
- GZMB (granzyme B)
- PPP3CC (protein phosphatase 3 catalytic subunit gamma)
- ZNF205 (zinc finger protein 205)
- YWHAZ (tyrosine 3-monooxygenase/tryptophan 5-monooxygenase activation protein zeta)
- MAPK8 (mitogen-activated protein kinase 8)
- PMAIP1 (phorbol-12-myristate-13-acetate-induced protein 1)
- BAK1 (BCL2 antagonist/killer 1)
- BCL2L11 (BCL2 like 11)
- BID (BH3 interacting domain death agonist)
- ATP5IF1 (ATP synthase inhibitory factor subunit 1)

Link: http://amigo.geneontology.org/amigo/term/GO:1901028
